DEFB130B (Homo sapiens): relations recorded in curated interaction databases

DEFB130B interacts with NEK4 (IntAct/BioGRID) [PMID 25798074].